Diseases Of Programmed Cell Death R-HSA-9645723
Homo sapiens, Enrichr library Reactome 2022

Set type: genes taking part in a curated pathway
Resource: https://reactome.org/download-data

Genes (71):
- H2BC14 (H2B clustered histone 14)
- H2BC17 (H2B clustered histone 17)
- PRIM1 (DNA primase subunit 1)
- DNMT1 (DNA methyltransferase 1)
- TRADD (TNFRSF1A associated via death domain)
- H2BC9 (H2B clustered histone 9)
- H2BC11 (H2B clustered histone 11)
- H3C13 (H3 clustered histone 13)
- PRDX1 (peroxiredoxin 1)
- H2AZ1 (H2A.Z variant histone 1)
- RBBP4 (RB binding protein 4, chromatin remodeling factor)
- EZH2 (enhancer of zeste 2 polycomb repressive complex 2 subunit)
- GOLGA2 (golgin A2)
- DNMT3B (DNA methyltransferase 3 beta)
- H2BC12L (H2B clustered histone 12 like)
- H2AB1 (H2A.B variant histone 1)
- CDKN2A (cyclin dependent kinase inhibitor 2A)
- FADD (Fas associated via death domain)
- RBBP7 (RB binding protein 7, chromatin remodeling factor)
- H2BC3 (H2B clustered histone 3)
- PRDX2 (peroxiredoxin 2)
- GSDME (gasdermin E)
- FOXO3 (forkhead box O3)
- YWHAE (tyrosine 3-monooxygenase/tryptophan 5-monooxygenase activation protein epsilon)
- ERC2 (ELKS/RAB6-interacting/CAST family member 2)
- CDC25C (cell division cycle 25C)
- H2AJ (H2A.J histone)
- H2BC21 (H2B clustered histone 21)
- H4C15 (H4 clustered histone 15)
- POLA2 (DNA polymerase alpha 2, accessory subunit)
- CAPNS1 (calpain small subunit 1)
- CAPNS2 (calpain small subunit 2)
- H3C7 (H3 clustered histone 7)
- H2AC6 (H2A clustered histone 6)
- SUZ12 (SUZ12 polycomb repressive complex 2 subunit)
- RIPK1 (receptor interacting serine/threonine kinase 1)
- EED (embryonic ectoderm development)
- H3-3B (H3.3 histone B)
- APP (amyloid beta precursor protein)
- H2AZ2 (H2A.Z variant histone 2)
- JUN (Jun proto-oncogene, AP-1 transcription factor subunit)
- TANK (TRAF family member associated NFKB activator)
- CAPN1 (calpain 1)
- H2BC1 (H2B clustered histone 1)
- FASLG (Fas ligand)
- LMNB1 (lamin B1)
- POLA1 (DNA polymerase alpha 1, catalytic subunit)
- TP53 (tumor protein p53)
- BCL2L11 (BCL2 like 11)
- CDK5 (cyclin dependent kinase 5)
- H2AC19 (H2A clustered histone 19)
- C1QBP (complement C1q binding protein)
- H2AC14 (H2A clustered histone 14)
- H2AX (H2A.X variant histone)
- CDC25B (cell division cycle 25B)
- H2BC15 (H2B clustered histone 15)
- PRIM2 (DNA primase subunit 2)
- H2AC7 (H2A clustered histone 7)
- H2AC4 (H2A clustered histone 4)
- CASP8 (caspase 8)
- LMNA (lamin A/C)
- H2BC13 (H2B clustered histone 13)
- DNMT3A (DNA methyltransferase 3 alpha)
- H2BC5 (H2B clustered histone 5)
- CDK5R1 (cyclin dependent kinase 5 regulatory subunit 1)
- CAPN2 (calpain 2)
- H2BC4 (H2B clustered histone 4)
- H2AC20 (H2A clustered histone 20)
- H2BC26 (H2B clustered histone 26)
- CDC25A (cell division cycle 25A)
- H2BC12 (H2B clustered histone 12)
